abnormal nail matrix morphology
Mus musculus, Mouse Genome Informatics, Mammalian Phenotype annotations of single-gene genotypes

any structural anomaly of the nail-forming area of the nail bed comprised of a germinal matrix, responsible for most of the nail production, and the sterile matrix, a secondary site of nail production which is tightly adherent to the nail plate

Identifier: MP:0012405
Parent terms: is a abnormal nail morphology

Genes whose perturbation gives this phenotype (2):
- Foxn1 (forkhead box N1): Foxn1<nu>/Foxn1<nu> PMID:15610506
- Msx2 (msh homeobox 2): Msx2<tm1Rilm>/Msx2<tm1Rilm> PMID:21387539
